Transcription factor: GAT1 (Gat1p)
Organism: Saccharomyces cerevisiae
Source: TFLink, small- and large-scale evidence

Targets (2205):
RAD30, PHB2, NQM1, EFM3, CYC7, RRS1, VPH2, NOP2, LIP2, AFG1, CSM3, SMY2, YPC1, SUC2, TPS2, TRL1, RPA49, ERG5, RTG1, HFD1, MLH2, NRK1, SCW4, EMC6, RPS4B,
RPN14, DCC1, NOP14, RPL6B, TIF4631, GYP6, LEE1, LCP5, SMT3, DNF3, SNA2, PTP1, COP1, BNA5, ATG40, AGP3, SFG1, SRB5, PSK1, RPA43, SFI1, TAF13, MGR1, HMRA2, RPL16A,
APA2, RPL16B, HIS1, NRG2, CDC33, MUP3, RNY1, MSN4, GAL83, SEC63, GEA2, RPS21B, TED1, KRR1, CYS3, AHC1, CWP2, NUP170, CKA1, AGA2, ABM1, GPI11, SNF8, UTP9, OCA5,
GIN4, RPC40, YHK8, RPL18A, CBK1, ALY2, PMT4, SEF1, PTK1, SPC110, SYM1, NOG2, TRM2, MBA1, FRS2, PMA1, MSR1, SHH4, PGD1, PNO1, URA8, KIN3, PCS60, NET1, SAF1,
ENP2, NMA2, RPA190, TWF1, MHP1, SPB1, DSK2, MCH4, HNT3, KAR1, ADY2, ARP3, STP4, CYS4, KGD2, CTF8, NCA3, LDS2, SIP2, CMD1, ECM29, SAP185, BUG1, YPI1, SNQ2,
DPB2, DPB3, STM1, ERG11, POS5, ELP3, WSC2, HSH49, CAC2, TY1B-DR3, RPA14, HXK2, LYS9, PYK2, DLD3, CHO2, RAV1, RPL20B, ERG8, NDE2, YCS4, MTR10, SPB4, HSP31, CIS3,
OST4, STB2, SKI2, HRP1, ATP25, MAK32, MRX9, MSB2, APL5, RRP45, MGR3, REH1, EDC3, VPS41, SAM2, STE18, GLC8, MTH1, PRC1, FIN1, CAD1, UTP11, YSA1, RPL22A, TFS1,
ECM25, NOP9, TMN2, RPC31, SDH2, RPL15A, BRE5, MET1, MTF2, COX20, OSW2, SAS10, BUD16, CUL3, NUT1, MET17, ERG2, AIM21, RPL19A, AFT1, IDP3, NMD3, GGA1, PHM8, ASP3-1,
TMA16, IMP1, SCW10, AIM4, CLN3, SDH3, SSD1, DSE1, PCL5, PAN2, FBA1, RPL6A, BSC5, OYE3, TRK2, CHO1, RHO2, SRO7, ATP19, RPS9B, ZRT1, TMA23, RPL20A, AGX1, DIP5,
IZH2, INM1, COG1, CTF13, MEP2, FUS3, COG5, NEW1, VPS9, PET9, YCH1, RRT5, YPT31, PRP39, CDC5, TIM18, RAM1, RTT106, POL4, NUP82, ATP17, MRPL24, AVT7, ERV2, SUI2,
HEM12, GSP2, TPA1, KEI1, YSW1, CIN1, LRG1, NSE5, TEC1, BBC1, KGD1, GLT1, BUD20, KSP1, DAL1, OM45, PSK2, AYR1, MEP3, ELG1, NPR1, IRR1, ATG39, AZF1, RAD52,
DUR1, PGS1, FMO1, NSE3, GSY1, LOS1, SPE3, RRP15, HCA4, THR4, STE24, HXT4, HEM13, NCL1, FCY22, FMP45, NHP2, OXP1, TKL1, ETR1, PEX21, IRC15, GDH3, GND1, RFC2,
ERP5, DGR2, PDE2, GPI12, ERG6, DBP10, SHU2, SHY1, RCN2, OPT2, NUC1, AAD14, TPM2, NCS2, CCT8, COX5A, KAR2, MDG1, GAL80, BUD23, SPE4, PAI3, LEU3, NPL3, NMD4,
CHA4, SUL1, RMA1, HMT1, HMRA1, IML1, RPG1, DNM1, RIM1, NCE101, OLE1, TY1A-PR3, ECM21, UPF3, COX15, SKM1, SEC59, POP3, CIT2, ATG20, AMA1, FUS1, MMT2, RRB1, GCD14,
VID28, TRM12, YVH1, CSN9, CCW12, ANS1, UTP5, HEM1, CCL1, RPS3, RLI1, JJJ3, DFG10, STP2, CHS1, MDH1, ATG32, NOP58, AVL9, VNX1, TIP1, VPS17, GCD1, CTR86, CPR7,
EPT1, DBP7, RPS24B, CMK1, DAK1, NGR1, VAM7, NUR1, SNF1, SNU13, SOM1, GAL3, BOL3, CWC23, DFG5, CLN2, COA1, NOP4, IES4, ARF1, HSP60, CIN5, ISM1, GCY1, USB1,
MSH3, MAG2, ATH1, TGL1, VPS25, VMA21, LAA1, YPT6, COX9, EMC2, KRE33, FUB1, SPC98, SNG1, MEI4, EPL1, NOP15, RPS23B, RGT1, PET100, RCE1, MNN4, HSP30, SEC11, DSE2,
SRP40, IST3, WHI2, NPA3, INA17, NKP2, RPL43A, POR1, MSC1, DBP8, CRF1, NUP133, UTH1, RPB5, SNX3, PWP2, ERG27, TOS1, TMA7, SEC17, DAS2, RMI1, ATG27, DOG2, GTO1,
ALG1, MET3, SPO12, VPS63, COX16, GCS1, AIM41, RRP36, IDS2, ARP8, ILS1, PEX30, ZTA1, RVS161, AKL1, MCM22, CSE1, UTP30, NDI1, ABF2, PHO23, PAL1, RIM21, API2, GUS1,
WBP1, PBI2, DBP1, ARC1, GSH1, PPE1, LAC1, IMP4, GDH2, UBX5, ATC1, DAL5, SER1, YFT2, RPF2, CTT1, RGD2, HAP4, PWP1, COX13, MTD1, PEX14, ACH1, PXA2, NUG1,
APT2, MMS22, GID7, LSM2, HIS7, SSP2, GFD2, PUT1, STE6, BRR2, EFR3, MUM2, RGS2, ARN1, RPS6A, GIT1, URA1, LIF1, RPL17B, ERB1, MPC54, ATP20, HIS4, PIR3, ASI2,
ATX1, NAT5, MPC2, HST1, PRD1, ELP6, URK1, AUR1, TIM54, NCB2, TOS8, SSP1, ACO2, ECM5, MRX7, RLP24, ALG8, GCD2, GDH1, FRE6, FMP23, BRR6, MYO1, COQ5, RPP2A,
FZF1, RPS28B, SAM50, FOX2, ARL1, MRE11, SNO1, SMC5, RPL21B, RCL1, GLO1, TRM732, CRM1, TOP2, ATP16, DHR2, RTC3, YIM1, UBP11, AVT1, ROT2, TRM112, STO1, SNF5, SEM1,
IES2, POL5, SDH6, MDM31, PAB1, RPS10B, ANR2, RFT1, AIR1, PIN3, PKC1, PHB1, XPT1, HOM6, MTR4, NAS6, TSR1, SPT14, ARR2, SSQ1, SNF4, PHO13, TIM12, EDE1, RRI1,
NTA1, POP8, IPI3, URA5, EXO5, PRE7, EST1, REC104, NOP56, SWA2, RPL32, ALF1, LUC7, YEF1, MLP2, NPR2, VPS38, PDX1, GPI18, CGR1, CYT1, FAF1, YCP4, CRH1, MOH1,
STB4, HSL1, RKM4, MSH5, OPT1, SSB1, PAM18, FMP40, DNL4, HIM1, PMT3, SPL2, OCA2, ALD4, SDS23, SPO23, HUL5, GDS1, SDT1, ECL1, FRE4, PRP4, PRP18, ENT2, RIM15,
SRS2, ESF1, PTK2, RGC1, MAL33, DHH1, SGF11, GLO4, MSC3, NPC2, SDO1, DML1, ENO2, PRR2, RRT14, OPY2, TVP23, REC107, SBP1, BMS1, SEC10, HEM15, UTP20, PUT4, RPL11A,
PSH1, CMK2, MET12, ELO3, CTS2, HAL1, ECM9, RET1, GIM4, MRPL25, IKI1, BUD6, CSC1, FCF2, CCA1, RPL13A, ERS1, RET3, PGK1, CPR4, YPP1, PAT1, RPS14B, BUB3, EXO70,
SSO2, YEF3, NOC2, ATG22, APQ12, UGA1, TLG2, BTN2, SXM1, ZRC1, SEG1, ABZ1, NIF3, RPL9A, LHS1, MAL13, BAS1, NOP7, PRP42, PRB1, GAS3, UBC5, SEC4, MAE1, RFC5,
FRQ1, BDH2, GMC2, PSP1, ARA1, EAF3, MMT1, AIM6, SRY1, TAF12, RRP9, ATP23, YHP1, PIG2, ARG3, PRY1, DSE3, PKH3, TIR3, UBP10, TEL1, MPP10, DMA2, ARP1, ECM3,
TIF6, ADI1, SIP18, SAM4, DDR2, FUS2, MIC26, MUP1, SWM1, SPN1, ICS2, REV1, ASG7, GIP2, SRP72, MAK5, ATG15, IXR1, UBX2, RPS17B, PEX12, PPH3, TSA2, PMA2, VPS73,
PRE6, NNF1, SEO1, CAP2, SKT5, UBA2, PDR10, MRPL39, RAD51, CUP1-2, DUS3, RNH202, BCP1, RIX7, BFR1, UIP4, NOP53, RPL4B, LAM6, ASI3, RAD4, RPC25, RDS1, NTF2, SSN2,
RPS16A, CDC60, ERD2, VPS51, FYV10, PNC1, SAM3, LSM7, PUS1, NOP12, UTP8, MRX6, IRC24, CBF5, VOA1, ATS1, CPR8, IRA1, NOC4, GCD7, MRP10, MNN2, RIM101, VPS3, APC11,
ADE16, RPB8, OSM1, RSF1, CKB1, LSC2, TFB3, LIP1, TRX2, MET8, MET7, BER1, RPL27B, ECM38, MDM1, ATP5, HGH1, TFG2, VAC7, CBP6, YMR1, PET8, SYN8, RBG1, EFM2,
MPT5, FLO8, HXK1, GAD1, MID2, SEC31, EBP2, ADP1, MTF1, RPL25, RSM10, GZF3, RTS3, RUP1, ASR1, SSE2, HPF1, IAH1, SLX9, SEC8, YSH1, SUL2, STL1, RPC19, RPS20,
RPL8B, JLP1, RPL21A, GFD1, PEX25, GPH1, EMC5, NSR1, URB1, DIG1, YGK3, DPH1, GRE1, UBC8, GET1, BNA6, VPS16, RTN2, HSP78, TFC8, GRX1, SLZ1, FRE8, YAK1, TSL1,
PIN2, RKR1, MIC60, FLO9, YNK1, HES1, UFE1, YME2, TRM44, LSG1, GLC7, ARH1, VPS24, ALR2, MOT2, BOP3, MET16, VMA7, ADE6, TMA22, CIN2, RRP12, CAB2, ATP1, NIC96,
ELP2, SHH3, PEX11, FRS1, NUP120, CPR2, PMP1, VHR1, ZIP2, MIF2, OST2, INO2, POP1, TFB4, ARO9, PAC10, CBF1, MST1, PAN5, MET32, SLY41, RIT1, ESL1, PUF6, SOD2,
SUP45, RPL33B, ROK1, CMP2, CRN1, GLK1, YAT2, ELC1, URE2, FUN19, DIB1, ATG16, APC5, SQT1, LHP1, SPC2, OTU2, VPS4, HUG1, FAR7, PEX4, SHE4, SEC53, RAD61, CSR1,
MSN1, LAS1, XKS1, RCM1, RTC2, RPL5, RPS7B, RHO1, CDH1, PRP3, YIP3, KIN82, BUD8, NIP1, RDL2, RPL37B, MDH3, IPI1, FMP16, FUR1, EMP46, DUR3, XYL2, GYP5, RPS1B,
IMD2, RXT3, AIM10, RSA4, MCD4, RFA3, AIM18, EAF6, CGI121, RPS1A, RPS29A, PTR2, GLY1, ARG2, PRP21, SLA1, MMP1, TOF1, TEF4, POM33, KTI12, MHF1, RER1, ENA1, CFD1,
SGS1, DSF2, BRX1, RPP1A, YMC2, ACP1, SHR3, LAT1, YRO2, NMA111, PRP38, RAS1, SPS18, HOR7, RCF2, SUE1, KEL3, MCP1, SRP54, RKI1, HAT1, USV1, PYC1, MSO1, PRY2,
PBN1, SER33, SHE2, ATG38, JEN1, FMP46, MXR1, PIM1, COX7, BIO2, ASG1, PUS7, CUE3, FES1, PFK26, GCD10, VPS8, ATO3, WRS1, NAN1, GNA1, HXT5, MRPL40, MCM1, TCB1,
AGP1, VRP1, MCM4, LCL1, TCO89, STV1, FUI1, GRC3, CDC31, SAD1, DPH5, YKT6, HRD3, ECM14, CLB1, SYP1, ARG1, KTR7, PPM2, RFX1, ASP3-2, SGD1, DIM1, OCA6, TIM8,
RPL1B, APD1, RPS19B, GUA1, GSM1, MET14, SKN1, AMS1, MFA1, QRI1, SRP21, ENP1, IKS1, ARC18, FCY2, OLA1, UBP7, SIT1, TKL2, DAL4, THI73, MES1, UTP13, UFD1, TRR2,
YCK2, RPL39, UTP4, FUN12, DAL2, ATG10, GPN3, YNG1, MLC2, ESP1, MCM2, RRI2, COQ11, SFT2, UGP1, YTM1, MRPL28, NTH1, ADH5, ATP15, OSH6, RRP14, GAL4, TSR3, GPM2,
ATM1, RPL31A, NOP6, STF2, PCI8, GOR1, PUG1, YPS1, TOA1, SOV1, ARG81, CPS1, BUD21, OST5, PKH1, ADE12, ELO1, SLH1, MFB1, MRPL37, PEX29, SMD2, SYS1, SCS7, ESC1,
KAP120, WSC3, RIO1, CLU1, PIB1, PUT2, ERG9, ARX1, SEC22, SDP1, HSP42, BIK1, MSS51, RTT10, NUP116, PAH1, MOD5, TGS1, IPL1, SPS2, MET13, RPL7A, LYS20, URB2, SML1,
RET2, NEO1, ECM16, MNN5, SMX2, RPL42B, KEG1, NOP1, VID24, PMT2, TY1B-PR3, NOG1, PET112, NTG2, RTF1, VPS52, TIR1, GPA2, GID8, EFG1, MET10, UBP8, EMC4, GEP5, SEN54,
KAR3, EMI2, AAC1, SAC1, NHP6A, GUD1, JJJ1, GRS1, RPN8, CDC10, NSA1, NYV1, OAC1, THG1, THI2, LPP1, VBA1, ORC4, FUN14, ECM13, SEN15, MET22, DBP9, HUA2, RAD26,
TRX1, SLF1, RPL35B, IQG1, TMT1, RUD3, ALG12, SRP14, UBC12, BAT2, UTP10, SNX4, NPT1, NTH2, CPR1, ATG41, FLO1, PHO90, KRS1, OSH2, IVY1, MAK21, CRG1, IMD4, ATG29,
TOD6, TAF7, COA2, ATX2, MSC2, GRX4, PIL1, SFC1, DIP2, RPC53, GAS2, EPS1, FAB1, SOL4, HOG1, PUS5, PUS9, ATG2, CBT1, PES4, UTP21, VPH1, PPN1, TEF1, HRB1,
MPC1, PET117, NCE102, MTW1, DAL80, GIC2, HBN1, NCP1, YPK9, ERG26, RPS27A, UBC4, END3, FIP1, XBP1, STE50, MIG3, STF1, RIB3, COQ4, TRS120, ECM18, LSB3, LAM4, SHM2,
AST2, INP54, MYO3, SSU1, ILV5, RPS22B, STB3, TIF4632, SKS1, GPI13, FYV7, EMP70, RPL34A, TRM8, SWI5, APC4, RRP17, RSN1, RFU1, DAT1, TRM11, TDP1, INO1, GRS2, GPP2,
LAP3, JIP5, YIH1, DDR48, OPI10, PEX15, YAP3, PEF1, IES1, CAB4, RPL40B, YKE2, RPL30, GIP4, PBS2, UTP18, CAF40, ARO1, MSA1, CEM1, RCR2, CLP1, FUN30, NRP1, TIF3,
URA7, TRM5, IES6, IZH1, KDX1, RRP1, APC1, IRC4, SEC14, AIM45, DOT5, YEH1, TPS3, SWI1, AIM3, RMD6, PFY1, EMG1, NPL6, MDM20, TEM1, NUP188, RTS1, TRM7, DEP1,
HCH1, BFR2, GPD1, ERO1, FMP33, TIP41, UTP23, UBP1, YPT53, MKT1, RAD53, GAT1, ERG28, LSM12, RSM18, MUD1, RPS19A, PEX3, PET111, ALK2, BUD22, RPF1, RPB10, COQ9, PFK27,
ZWF1, KIN1, ETP1, RRT8, RRP7, SIP5, PET494, DNA2, TOM40, RAI1, SGA1, RPL41B, DUS1, SUM1, YDJ1, RPL24A, CSI1, RSM24, MCT1, KIC1, SEN34, ATG1, YKU70, SYF1, PUT3,
DPH6, RBG2, TCM62, PDS5, AHA1, SRB6, ARO7, RPO31, TIP20, GAR1, BZZ1, FBP1, IZH3, SCP1, IMP3, ZEO1, TIF35, RTP1, TRM13, TOM70, TPO1, LYS21, TPO5, DTD1, CUE4,
HTL1, HMS2, GAL2, CTR2, SCP160, ECM10, RPO26, SPT16, PEX7, ATP11, GLN1, SLA2, PRT1, UTP25, FET3, FLC2, SUA5, CPR5, RPS16B, GSC2, INP53, ACL4, STP22, ASP1, SIR1,
ECM15, UBX6, AAD16, GIR2, FUR4, OXR1, ROX1, SED1, MSS18, MRT4, RPS27B, MIS1, CCP1, LEU4, HSP104, CIC1, SUR1, DUG3, VHS1, RAS2, RNR4, GRX2, ACS2, RSM28, ROY1,
HNM1, PRM10, SSK1, HXT2, FPK1, BNA2, NAB6, DCS1, GNP1, MET28, APC9, FPR4, ARO10, SMD3, DCP1, CRC1, UBP15, RTR2, RBD2, NOC3, HSC82, FIT3, CAM1, VPS33, YHB1,
UGA4, ATG5, NUP145, MCH5, KRI1, LST8, TDA9, PDR16, NAM2, MTQ1, DOM34, SRP68, FOL1, SST2, ARL3, CHS7, SDH8, ATP10, DUN1, HOM3, BMT6, LRO1, SEC5, DAL3, SBA1,
PEX32, UTP22, DCS2, MDM38, KIN4, RPL18B, DLD2, EFM4, CAR2, PCK1, MED1, YPR1, SCC2, ZDS1, TOM7, ARA2, BMH1, ACB1, TBS1, HOT1, KGD4, ATR1, YPT35, CKI1, OCA4,
MRD1, PGM2, PPT1, SDH5, GAL11, VPS54, ADE1, YCT1, LAM5, SCD6, SPC3, ATG33, ATG36, PRE8, OCH1, MET18, SIM1, UTP15, SSA4, RSA1, OTU1, SSF2, MDJ1, DAP1, ZRT2,
GET2, ATG8, RMT2, SWS2, RPL12B, BMT5, TAP42, LCL2, TSA1, UBX7, NGL3, RPL26B, NOP10, BCD1, NVJ1, ESF2, RPS21A, MHT1, RPH1, CNM67, BIT2, RPL8A, STE11, SMF1, VTS1,
LEU9, RRP5, PTM1, ALD3, CKB2, URC2, RPL23B, CNA1, BIG1, RPB2, GDB1, TYE7, TCA17, ALB1, BSC6, AIM24, SRO9, TMA64, FAL1, RGI2, GSY2, RPS23A, YPQ2, ISN1, WSS1,
ILM1, ARB1, DYN3, VMA4, POT1, SMC2, APE1, MDL2, ECM1, PMS1, RRN11, PGA3, ENV11, LPD1, RSC58, SOF1, IML2, CPA1, RPL12A, MSS11, SSF1, HEF3, ARC19, GAL1, SCD5,
ALD2, YIP1, MLS1, NST1, RAD50, CPA2, SRT1, AIM17, GRE2, ASN1, PET123, TPK2, YTP1, ADH7, VBA4, VMA2, SDS24, ECM2, ELO2, VHT1, PPZ2, SEA4, THR1, PRP40, CDC48,
PHM7, ZIP1, FKS3, RAD59, LIA1, PIB2, PCL1, CHS2, MIG2, DOS2, TEN1, PMP3, MPP6, TDH1, AIM19, NOP8, TFC7, AAH1, SSA2, IRC5, HSP12, NOP13, LSM3, TVP18, RSB1,
GND2, LTV1, PXR1, CAJ1, MAP2, RPL27A, PEX10, UTP7, ASK1, AIM39, OM14, SSH1, TIF1, RPS18B, SEC7, WTM1, LTP1, RTT102, BMH2, COG8, LEA1, BDS1, CBS2, RPS26B, MSC6,
SES1, DBP6, MIG1, PEX2, UTR2, PRY3, ULI1, PDR8, DIA2, DXO1, YRB1, GPI19, DOA4, SKP1, YSC84, MET5, GPN2, SEC21, DFM1, MAK3, VPS45, GPP1, HXT14, REI1, TPK1,
NIT1, SAM1, RRN6, PHM6, GIS1, FUM1, CTH1, SLM2, TSR2, ERV14, RPL11B, MRH1, RPL17A, PER33, MSA2, HOT13, TOS2, ERV1, TIS11, EEB1, PSR2, GCN3, HIP1, CUP1-1, SSB2,
PRS4, AAT2, HXT8, TPD3, PKP2, SIP4, GTR1, NAR1, GAP1, HAT2, YHI9, SPO1, MPC3, AGA1, FIG2, RRG1, MAM3, KKQ8, SPC1, SPP381, ADH2, SGM1, RPP0, YET1, RPL31B,
RPS11B, RPA34, PTC6, MRPL23, DUG2, ANB1, KAP123, SPI1, RPS6B, MRPS12, NOP19, RRG9, MPM1, SOK2, HUT1, PSA1, ICL2, ADR1, RIO2, TES1, COQ6, MSC7, DBP2, ATP7, SPT15,
ROM1, MAS2, CSR2, STE14, STB6, MET6, NPY1, CCH1, PRE10, CUE5, SIS1, SSS1, HEM14, TRP2, RPA135, PAA1, PET130, YAP6, FKH2, SPS19, PRX1, ELP4, ADE3, ROG3, OPI3,
RPS25B, DCG1, ETT1, RAD2, ULP1, HFM1, LIN1, GCD6, YAP5, MSD1, MMF1, RAD10, TOM71, DIA3, ALD5, UTP6, MFA2, AAC3, FRT2, STE2, DRS1, TEA1, MF(ALPHA)1, SYT1, GLG1,
ARG7, QCR8, CBP4, SGN1, CMS1, YIP5, ATP18, YPT10, NPL4, AIP1, ADE4, THI80, HMG1, DTR1, BAP2, FTR1, BAR1, TGL4, HXT13, HAP1, RIX1, RPL7B, SPP41, PMP2, MTC2,
MNE1, THI7, SAG1, SPS100, CWC27, SEG2, GMC1, MRP20, CTP1, ROD1, BUD9, RRP6, HBS1, JNM1, CAN1, UGA2, QCR2, ATG31, IFH1, YGP1, GUP2, ICT1, RFS1, GIS2, MBR1,
HXT17, TRP5, RAX2, RSA3, GAT2, STR3, YAT1, LSP1, NEM1, MDS3, COX17, KRE6, TRM3, HST2, NFI1, ATG9, ECM4, CSH1, STI1, MTC4, GLO2, ARG8, SUI3, UBX3, LPX1,
EMP24, MDH2, GDI1, MEP1, TIF5, PIC2, TRR1, SER3, BET5, SPC19, SHE10, YPK2, PRP43, SUI1, NRT1, FMP10, MDJ2, GPT2, AGE1, DDP1, CCM1, ATG13, CPT1, AIM44, CHL4,
KHA1, ATG19, GPI17, TPS1, MZM1, SAC3, PET54, OSH7, HIS2, TRS23, PEX5, LYS5, ARG4, BNA3, DBP3, RCK2, CDC39, PPG1, NOP16, RPS8B, RPS4A, RPS0B, PDH1, PRM4, SPC105,
COG7, ERG20, ICY1, SLX5, HBT1, TRS130, BUL1, TVP15, PDC1, GPI16, STU1, NSA2, RDS2, LOC1, EDC2, FAR8, DNF2, COG2, MKC7, MRP2, LSM4, RAD17, RBK1, RTR1, OYE2,
UTP14, PHD1, RIB4, MAK16, GRE3, PDI1, MMM1, SYG1, BCY1, LRP1, CTI6, SLP1, VPS20, ZPR1, ESBP6, NBP1, TMA17, GIM5, PMI40, RPS22A, TIM11, ARO80, TYW3, TMA46, HER1,
FKS1, BDF2, SYO1, CYB2, SSY1, GGC1, PDR15, APS1, CNS1, ZUO1, ARP9, SDA1, ZRG8, SPC72, NUP192, VTA1, DCN1, DGA1, RTT107, PST2, EST2, RRP3, RRT1, GRX8, RPT3,
BPT1, CBF2, PEX1, PKP1, CAR1, URA2, RCF1, DPS1, MRX12, PSD1, GCN2, GPI15, LAP2, WSC4, FAR1, AVO2, CWH43, ARG82, RPC82, ECI1, TSC13, PMC1, SKI3, JIP4, TRZ1,
RPT1, TRM82, PTA1, OPY1, RRP8, MIC27, QCR9, PRP45, GLC3, REX4, TUL1, RPL40A, CAF120, TIM23, PRM2, SEN1, CDC3, RPS7A, GPA1, LRS4, CCE1, STN1, VHS3, ADE17, RNT1,
ADY4, QDR3, SOL3, BUD27, MRS6, NIP7, VPS62, HAP2, GPG1, RLP7, POP6, PIN4, RPL36A, HAS1, AGP2, GLN4, ORC6, RPS13, VID30, PXA1, TRM1, HLR1, SWP82, SPC42, MEU1,
FLO10, FMP42, ESA1, GDE1, NOB1
